GO term: eukaryotic translation initiation factor 4F complex assembly
Species: Candida albicans SC5314
Database: Gene Ontology annotations
Description: The aggregation, arrangement and bonding together of a set of components to form the eukaryotic translation initiation factor 4F complex.
Identifier: GO:0097010
Synonyms: eIF-4F assembly; eIF4F assembly
Parent terms: is a protein-containing complex assembly
Aspect: biological process
Evidence codes: IBA biological aspect of ancestor

Genes annotated directly (1):
- TIF3 (Tif3p): involved in, IBA
